GO term: protein transmembrane import into intracellular organelle
Species: Rattus norvegicus
Database: Gene Ontology annotations
Description: The directed movement of proteins into an intracellular organelle, across a membrane.
Identifier: GO:0044743
Parent terms: is a protein localization to organelle; is a intracellular protein transmembrane transport; is a establishment of protein localization to organelle
Child terms with annotated genes: protein import into peroxisome matrix (16); protein import into mitochondrial matrix (22)
Aspect: biological process
Evidence codes: IEP expression pattern

Genes annotated directly (1):
- Hspa8 (heat shock protein family A (Hsp70) member 8): involved in, IEP PMID:9038169

Further genes annotated to more specific terms (38):
Pex12, Samm50, Pex2, Pex13, Timm21, Pam16, Timm17a, Tomm34, Pex5, Tomm7, Grpel2, Romo1, Pex39, Tomm20, Tomm70, Tomm40l, Pex7, Grpel1, Hsp90aa1, Timm17b, Pex26, Pex6, Pex5l, Tomm22, Hspa4,
Usp9x, Tomm20l, Lonp2, Dnlz, Timm50, Pex16, Pex14, Tomm40, Timm23, Trim37, Pex1, Timm44, Pex10
